microRNA set: HCP5
Species: Homo sapiens
Database: miEAA, NPInter mature

microRNAs (35):
hsa-miR-106a-3p, hsa-miR-1197, hsa-miR-130a-3p, hsa-miR-135b-5p, hsa-miR-140-3p, hsa-miR-142-3p, hsa-miR-185-3p, hsa-miR-186-3p, hsa-miR-18a-3p, hsa-miR-18b-5p, hsa-miR-217-5p, hsa-miR-219a-5p, hsa-miR-224-5p, hsa-miR-23a-3p, hsa-miR-23b-3p, hsa-miR-23c, hsa-miR-296-3p, hsa-miR-330-3p, hsa-miR-33a-3p, hsa-miR-33b-3p, hsa-miR-374a-3p, hsa-miR-374b-3p, hsa-miR-377-3p, hsa-miR-379-3p, hsa-miR-382-5p,
hsa-miR-409-5p, hsa-miR-433-3p, hsa-miR-485-3p, hsa-miR-487a-3p, hsa-miR-489-3p, hsa-miR-490-3p, hsa-miR-493-5p, hsa-miR-539-3p, hsa-miR-5590-3p, hsa-miR-6835-3p
